neuropilin signaling pathway
Bos taurus, Gene Ontology annotations

The series of molecular signals initiated by an extracellular ligand binding to a neuropilin protein on the surface of a target cell, and ending with the regulation of a downstream cellular process, e.g. transcription.

Identifier: GO:0038189
Synonyms: Npn signaling
Parent terms: is a cell surface receptor signaling pathway
Child terms with annotated genes: VEGF-activated neuropilin signaling pathway (1)
Aspect: biological process
Evidence codes: IEA electronic annotation

Genes annotated directly (2):
- ABL1 (ABL proto-oncogene 1, non-receptor tyrosine kinase): involved in, IEA
- NRP1 (neuropilin 1): involved in, IEA
